# PANC0213

Organism: Homo sapiens
Source: Harmonizome dataset CCLE Cell Line Gene CNV Profiles
Set type: cell line
Association: gene-cell line associations by copy number variation of gene across cell lines
Measurement: copy number variation by microarray

High copy number (716):
ST6GAL1, PTK2, EP300, CHAF1B, MORC3, DOP1B, CLDN14, VPS26C, DSCR9, SIM2, PIGP, RIPPLY3, HLCS, FCER2, GET1, SH3BGR, LCA5L, B3GALT5-AS1, DYRK1A, MECOM, RETN, STXBP2, TRAPPC5, MCEMP1, PSMG1,
HMGN1, BRWD1-AS1, BRWD1, KCNJ6, KCNJ15, DSCR10, LINC00114, ETS2, TTC3, ZKSCAN2, DSCR8, DSCR4, LCMT1-AS2, AQP8, LCMT1, LOC554206, RBBP6, ARHGAP17, CACNG3, MATCAP2, ANLN, EEPD1, H6PD, TNRC6A, SLC5A11,
SPSB1, TMEM252, PRKACG, PABIR1, FXN, POLR2D, AMMECR1L, SAP130, WDR33, HS3ST4, FAM27C, MIR204, ATP5F1EP2, SMC5-DT, CFAP95-DT, CFAP95, PTAR1, BANCR, CEMIP2, PGM5-AS1, C9orf57, MAMDC2-AS1, GDA, PRKCB, KLF9,
SMC5, MAMDC2, ENTREP1, ABHD17B, C9orf85, ELAVL2, ZFAND5, PGM5, LOC253573, TRPM3, RFK, RPSAP9, TMC1, ALDH1A1, MIR548AU, MIR4435-2HG, NMRK1, OSTF1, FOXB2, C9orf40, CARNMT1, SLC29A4, ERG, GCNT1, RORB,
PCA3, TEK, PRUNE2, CRYGS, TBCCD1, WHRN, ATP6V1G1, RNF216-IT1, TNRC18, WIPI2, TRPM6, BAG1, SPINK4, REXO6P, EQTN, PIP5K1B, TMEM268, RNF216, KIF12, AMBP, SLC31A2, ZNF618, MSANTD1, FKBP15, C9orf72,
IFNK, ACTB, HTT, MELK, FSCN1, FBXL18, MIR589, AKNA, ZFP37, CLTA, B4GALT1, MIR455, C9orf152, CCIN, PALM2AKAP2, TNFSF8, TXNDC8, HDHD3, POLE3, ALAD, APTX, BSPRY, DNAJA1, LINC00474, OR2S2,
RGS3, C9orf43, PRPF4, RNF183, LOC100505478, WDR31, FLJ20518, RECK, TNC, ORM2, SMU1, PCSK5, ANXA1, RAD23B, CDC26, GNE, SLC31A1, KLF4, ALDH3A1, ABITRAM, MIR32, COL27A1, GLIPR2, CTNNAL1, TNFSF15,
LINC01242, MIR4305, ETS1, SLC46A2, COG6, PTPN3, TMEM215, DELEC1, HINT2, SPAG8, FAM221B, HRCT1, SPAAR, TMEM8B, OR13J1, UBAP1, MOB3B, DCAF12, IER5L, SH3GLB2, RNF38, ACTL7A, ACTL7B, MIGA2, DOLPP1,
CRAT, PTPA, ELP1, MSMP, SLC47A2, C9orf50, ALDH3A2, ASB6, NTMT1, ULK2, BRINP1, LPAR1, RIGI, TMEM245, CIMIP2B, FRRS1L, RUSC2, TXN, TZMP1, TOPORS, ATP8B5P, SNORD121A, FAM225A, FAM225B, MUSK,
UBE2R2, EPB41L4B, NPR2, DLGAP1, TLN1, CREB3, TPM2, CA9, GBA2, RGP1, ACO1, RASEF, HSDL2, KIF24, LINC00963, DOLK, RGS12, NUP188, C9orf78, TOR1B, TOR1A, FNBP1, INIP, NUTM2G, TESK1,
MIR4667, CD72, LINC02913, STOML2, PIGO, ATOSB, FANCG, VCP, TGFBR1, C9orf153, OR2K2, ALG2, SEC61B, SVEP1, COL15A1, NDUFB6, ANP32B, UBAP2, SNX30, RAB14, C5, ISCA1, TUT7, SPATA31F2P, TLR4,
PTGES, KIAA1958, TLE4, GPR107, NCS1, EPN2-IT1, EPN2-AS1, GNG10, LOC100272217, PRRX2, ZNF462, NUDT2, ASS1, PPP3R2, RNF20, SLC47A1, DNAJC25, DNAJC25-GNG10, LRRC37A5P, LOC100506100, ZDHHC12, ZER1, SPOUT1, ENDOG, LRRC8A,
PHYHD1, TBC1D13, PKN3, SET, TDRD7, TMOD1, SNORA70C, LOC286359, SIT1, DNAJB5, PHF24, SPATA31G1, MIR147A, TMEM38B, ZNF483, UNC13B, UBQLN1, GALNT12, IDNK, HEMGN, TRMO, TRIM14, NANS, TLE1, CNTRL,
PSAT1, TRIM32, STOM, FBXW2, LOC100288842, PSMD5, FOXE1, GSN, ZNF510, NCBP1, XPA, CUTALP, PGAP4, PHF19, DYNC2I2, SPTAN1, VPS13A-AS1, SLC71A3P, SUSD1, GLE1, RNF112, MIR1180, B9D1, MAPK7, MFAP4,
CCDC107, ARHGEF39, RMRP, MYORG, GRIN3A, LOC441454, EXOSC2, PRDM12, RAB7A, AGTPBP1, ODF2, VPS13A, TAF1L, KYAT1, TSTD2, CTSV, SLC27A4, GAS2L1P2, MIR5704, ANKS6, CCDC180, CAVIN4, TMEFF1, MIR4668, TAL2,
FKTN, TRAF1, LOC440173, GAS1, LINC02872, LOC100506834, LOC494127, PTGR1, MEGF9, ECPAS, CDK5RAP2, MSANTD3, EPN2, OR1L4, OR1B1, OR1L3, OR1Q1, PTGS1, SMC2, MRRF, BAAT, MRPL50, ALDOB, ZNF189, GGTA1P,
PIK3R4, COL6A6, MIR4672, AK1, ST6GALNAC6, SHOC1, OR1L1, SPATA31D1, SPATA31D3, SPATA31D5P, SPATA31D4, DAPK1, CTSL3P, HABP4, CTSL, GNA14, GALT, UGCG, DNAI1, ENHO, CNTFR, GOLM1, FAM219A, ZNF782, LOC100132781,
LOC653712, SPMIP6, OR1N1, OR1J1, OR1N2, OR1J4, OR1L8, OR1J2, FUBP3, STX17, ERP44, ASTN2-AS1, RPL12, SNORA65, CFAP92, ACAD9, GP9, RAB43, EFCC1, CNBP, URM1, MIR219B, CERCAM, MIR219A2, RALGDS,
TBC1D2, GBGT1, OBP2B, ASTE1, GTF3C5, PIP5KL1, ABO, NUDT16, ST6GALNAC4, LOC339874, NUDT16L2P, GFI1B, CORO2A, LOC100499484, SUGT1P4-STRA6LP-CCDC180, TSC1, NEK11, MSANTD3-TMEFF1, QNG1, HNRNPK, MIR7-1, RMI1, TEX10, ACKR4, WWOX,
LINC01501, UBA5, NPHP3, DIRAS2, GTF3C4, NPHP3-AS1, MED22, REXO4, SNORD36C, SNORD36B, STKLD1, SNORD36A, SNORD24, SURF1, RPL7A, SURF4, SURF2, ADAMTS13, SPATA31F1, CCL21, CCL27, CCL19, IL11RA, OR13C8, ACAD11,
GKAP1, NPHP3-ACAD11, OR5C1, OR1K1, OR1L6, MIR601, CRB2, STX17-AS1, LOC441455, PRXL2C, OR13C4, OR13C3, OR13F1, LHX6, DAB2IP, RBM18, PLPPR1, EFCAB12, H1-8, RHO, MBD4, SPIN1, IFT122, TRUB2, COQ4,
FRMD3, TRH, CDC14B, LHX2, PTBP3, TMCC1-DT, ZNF367, LOC392364, CTSLP8, SPATA31E1, DCTN3, RPP25L, SIGMAR1, ARID3C, OR13D1, CNTFR-AS1, NAA35, LOC286367, NIPSNAP3A, NIPSNAP3B, OR13C9, SLC28A3, LOC389765, MIR4290, LOC286370,
ZNF79, S1PR3, MIR4289, NXNL2, LOC286238, LRSAM1, H1-10-AS1, COPG1, HMCES, H1-10, LOC158434, ISY1, ISY1-RAB43, DNAJC13, FAM86HP, MIR181B2, MIR181A2, RABEPK, ZNF883, PPP6C, SPACA9, FAM163B, DPM2, SCAI, ATP2C1,
MRPL3, SNORA58, SLC35D2, MYMK, CACFD1, SLC2A6, ADAMTSL2, MIR181A2HG, GOLGA1, FSD1L, HSD17B3, ACP3, TOPBP1, CDV3, BFSP2, SPATA31C2, ZBTB34, TTF1, DDX31, BARHL1, SURF6, MED27, CKS2, SECISBP2, MIR3153,
CDK20, SHC3, PDCL, SNORD90, CYLC2, RC3H2, NFIL3, ZBTB6, ZBTB26, MIR600, MIR600HG, STRBP, GPR21, RABGAP1, MIR3910-1, MIR3910-2, MIR4478, MVB12B, COL6A5, SNORA7B, RPL32P3, SLC2A8, NRON, GARNL3, TTLL11,
IARS1, NIBAN2, CFAP77, PLXND1, OLFML2A, NR5A1, ADGRD2, UNQ6494, LOC100129316, LINC00092, CEP78, LOC100129034, PSMB7, TJP2, LOC100507346, AUH, LINC00475, LOC100128076, LMX1B, GABBR2, SPTLC1, LOC158435, PAPPA, PBX3, MIR2861,
MIR3960, CDK9, RFX4, AK8, LOC100287944, FPGS, ENG, DBH, PTRH1, CFAP157, SH2D3C, TTC16, TOR2A, ARPC5L, RPL35, HSPA5, SNORA84, MIR3651, ZBTB43, EEIG1, NOL8, UCK1, SETX, GADD45G, NTNG2,
NTRK2, MORN5, TF, OMD, PTGES2-DT, PTGES2, SWI5, GOLGA2, KIF1B, MIR199B, MIR3154, DNM1, FIBCD1, SLC25A25-AS1, MIR4669, TMCC1, SEMA4D, BBLN, LCN2, CIZ1, WDR38, ERCC6L2-AS1, NAIF1, NEK6, RAPGEF1,
SLC25A25, MIR3911, QRFP, SARDH, INVS, AIF1L, NR6A1, SRPRB, NDUFA8, MIR4670, NR4A3, ANGPTL2, PLPP7, MAPKAP1, LOC401557, ERCC6L2

Low copy number (908):
IGSF5 ZNF295-AS1 FER MIR4760 ZBTB21 IMPG1 RNF213 B3GALT5 DSCAM-AS1 UMODL1 TTTY22 TSNARE1 TMPRSS2 CROCCP2 ABCC9 LINC00112 LINC00111 LINC00479 PRDM15 RIPK4 MX2 BACE2 PLAC4 MIR3197 DSCAM-IT1
LINC00323 FAM8A1 PCP4 APOBEC3A_B GPR155 NBPF1 C2CD2 MX1 FAM3B APC DDT DDTL ATG10 ERBB2 POTEG DSCAM CLEC18B LOXHD1 RHD GSTT2B DONSON SON CRYZL1 SLC24A2 GART
NEDD4L IL10RB-DT DNAJC28 IFNAR2 IFNAR1 LINC01548 IL10RB LGSN PSG9 IFNGR2 MIR3180-4 OLIG1 RRN3 TMEM50B MIR484 OLIG2 PTP4A1 ERCC4 MIR193B MIR365A BFAR MPV17L MARF1 PAXBP1-AS1 EPCIP
SYNJ1 CFAP298 TPRG1 MRTFB PLA2G10 PHF3 HAPSTR1 ATF7IP2 LINC00159 EPCIP-AS1 PAXBP1 TCP10L MIS18A EVA1C SNORA80A URB1-DT BCAR4 RSL1D1 MIR548A2 MIR4718 PDILT CEP20 CLEC19A LYRM1 TMC7
ITPRIPL2 COQ7 VPS35L CCP110 GDE1 TMC5 UMOD TVP23A NUBP1 DEXI EMP2 CRYM ABCA15P LDAF1 ZP2 ANKS4B URB1 MRAP TNFRSF17 ZC3H7A GSPT1 ARL6IP1 NTAN1 PARN LITAF
DCUN1D3 LOC81691 ACSM3 ERI2 THUMPD1 ITSN1 SYT17 MOSMO UQCRC2 VWA3A RRN3P1 SMG1 TMEM114 METTL22 TMEM186 SOD1 SCAF4 GP2 PRM1 SOCS1 TNP2 PRM2 PRM3 SLC25A51P1 COG7
RPS15A DNAH3 KRTAP19-8 KNOP1 ACSM1 OR11H1 NAA15 PDZD9 CIITA RMI2 TEKT5 LINC00189 LRRC3-DT LRRC3 TSPEAR-AS2 KRTAP10-1 KRTAP10-3 KRTAP10-2 SUMO3 KRTAP10-6 CFAP410 KRTAP10-5 KRTAP10-4 HS3ST2 LINC01547
SGCZ KRTAP10-8 KRTAP12-2 KRTAP12-1 KRTAP10-11 KRTAP12-3 KRTAP10-9 KRTAP12-4 KRTAP10-10 EARS2 GGA2 ACSM5 PKNOX1 SCNN1G NDUFV3 U2AF1 KRTAP11-1 KRTAP21-2 KRTAP21-3 KRTAP21-1 KRTAP7-1 CHP2 GRIK1-AS1 GPRC5B PSG4
IGSF6 UBE2G2 DDX11L10 CPPED1 HUNK LINC00113 CLEC16A LTN1 MIR4473 PFKL AIRE ICOSLG ARHGEF3 BMERB1 PWP2 GATD3 LINC00163 PICSAR UBFD1 TXNDC11 PMM2 USP7 DNALI1 RSPO1 GNL2
EPHA10 CDCA8 AIRIM SNIP1 MIR5581 MEAF6 FBXW4P1 MLST8 BRICD5 MIR940 E4F1 SNORD60 PGP MIR3180-5 RNPS1 MIR3677 MIR4717 ECI1 MIR4516 RAB26 DNASE1L2 CBS MTF1 C1orf122 MANEAL
YRDC LOC652276 FLJ42627 KRTAP8-1 CDR2 ACSM2A EEF2K ABCC6P2 SNORA78 RPS2 SNORA64 SNORA10 SNHG9 ZNF598 NPW SYNGR3 RNF151 NDUFB10 RPL3L MSRB1 TFF1 RSPH1 LOC100129027 USP16 MAP3K7CL
CCT8 RWDD2B RRP1 CSTB LOC284837 BACH1 RRP1B PDXK LOC284344 DNMT3L TFF2 ITGB2-AS1 ITGB2 TMPRSS3 TRIM15 TRIM10 TRIM40 TRIM26 SCNN1B SLX9 NDUFAB1 SNN OR12D2 OR11A1 OR5V1
OR14J1 OR12D3 OR10C1 TRIM27 LOC401242 OR2B3 ZNF311 OR2W1 LOC100129636 OR2J3 SSR4P1 BTNL8 ERN2 CES5AP1 ZDHHC8BP CASKIN1 TRAF7 ABCA3 MIR1225 PKD1 MIR3178 ERVK13-1 CEMP1 AMDHD2 ATP6V0C
NTN3 TBC1D24 TEDC2 ABCA17P CCNF KCTD5 DLGAP3 UTP11 POU3F1 FHL3 SF3A3 INPP5B PDPK1 KRTAP6-2 KRTAP6-1 KRTAP22-1 KRTAP6-3 KRTAP20-1 KRTAP22-2 KRTAP20-4 KRTAP20-3 KRTAP20-2 KRTAP15-1 KRTAP13-4 KRTAP13-3
KRTAP13-1 KRTAP27-1 KRTAP23-1 MIR4327 KRTAP13-2 CLDN17 KRTAP26-1 CYYR1 POLR3E TFF3 RRN3P3 LINC00314 METTL9 NHERF2 NTHL1 ADAMTS1 ACSM2B FAHD1 MEIOB CBL ZMYM1 GFER HS3ST6 USP31 BTNL3
SPATC1L FTCD NPIPB5 PCBP3 COL6A1 SMG1P1 COL6A2 ZC3H12A MIR3177 TBL3 NOXO1 CRYAA HEMK2 ZMYM6 KRTAP10-7 D21S2088E PALB2 TRIM31 MYCBP RRAGC GJA9-MYCBP GJA9 LINC00161 AGPAT3 DNAJA3
OR2H1 LOC642852 POFUT2 COL18A1-AS2 SFPQ POLR1H PPP1R11 CLDN8 KRTAP25-1 LINC00307 KRTAP24-1 PLK1 DCTN5 TSC2 PRSS27 SRRM2-AS1 MIR3659 LINC01343 RSPH14 KRTAP19-7 GNAZ KRTAP19-2 KRTAP19-1 KRTAP19-3 KRTAP19-6
KRTAP19-5 KRTAP19-4 GJB3 GJA4 GJB5 GJB4 MIR4759 ADAMTS5 MIR155 LINC00515 UMODL1-AS1 ATP5PF GABPA MLLT3 HAGH LINC00254 COL8A2 ADPRS KAAG1 MRS2 IGFALS SPSB3 NUBP2 ABAT C1orf216
CLSPN NRSN1 NCDN KRTAP10-12 ALDH5A1 SMIM12 LITATS1 MCM3AP-AS1 LSS JPT2 LOC653160 TMEM35B GUSBP2 GABBR1 HLA-F TRPM2 UBD RNF39 LOC554223 HCG4 SIK1 TRAPPC10 MAP7D1 VASN HMOX2
IGLL1 DNAAF8 SEPTIN12 SMIM22 ZNF500 NMRAL1 MAS1L NKAPL ZSCAN26 ZKSCAN4 TOB2P1 ZSCAN9 GPX5 ZSCAN31 ZKSCAN3 SCAND3 ZSCAN12 ZSCAN23 HLA-G UBN1 CSF3R OSCP1 MRPS15 MRPL39 PRSS21
PRSS30P ELOB SRRM2 ZG16B PRSS41 FLYWCH2 PRSS33 PRSS22 ZNF322 ABT1 MIR651 IQCK AGO1 TFEC LINC00158 MIR155HG LARGE1 JAM2 STK40 EVA1B MNMIP1 TEKT2 NAGPA-AS1 NAGPA C16orf89
TDP2 ACOT13 C6orf62 TFAP2E PSMB2 MIR4255 ZNF391 ZNF204P ZNF184 VN1R10P POM121L2 ZSCAN12P1 ZNF165 MCM3AP OR2B6 LINC00313 PTTG1IP SLC37A1 ZFP57 MOG TRAPPC3 CORO7 CDIP1 C16orf96 NUDT16L1
ROGDI ANKS3 GPX6 LINC01012 PGBD1 PAM16 GLIS2 CLDN6 HCFC1R1 TNFRSF12A CLDN9 MMP25 LOC100128770 THOC6 BICDL2 GREP1 KREMEN2 FLYWCH1 PAQR4 PKMYT1 ZMYM4 PRSS16 OR2B2 LOC285819 BTN1A1
HCG11 HMGN4 H2BC10 H3C8 BTN2A2 BTN3A2 H2BC9 BTN2A3P H4C7 H4C6 H3C7 H2AC4 H2BC12 H2AC11 MIR3143 H4C9 H2BC11 H2AC12 ZSCAN10 THRAP3 H2AC2P SLC17A1 SLC17A4 H3C12 H2AC17
H2BC17 EEF2KMT ALG1 BTN3A3 GMNN SEC14L5 LHFPL7 NME3 MRPS34 EME2 AGO3 CCDC154 UNKL UQCC4 TSR3 GNPTG BAIAP3 KIAA0319 DIP2A-IT1 YBEY ZKSCAN8 ZSCAN16 MIR4474 SOX8 LOC100270746
LINC00319 CRYBB3 IFITM4P LINC01015 H2AC16 H1-5 H2AC13 H3C10 H2BC14 H2BC13 H2AC14 LOC100131289 H4C11 H4C12 H2AC15 H2BC15 MGRN1 CORO7-PAM16 UBALD1 LOC100507501 TFAP4 IL32 KIAA0319L H4C8 BTN3A1
H3C2 H1-2 H4C2 H3C1 H4C1 H1-1 RIPOR2 SLC17A2 TRIM38 AGO4 CD109 EEF1A1 SLC17A5 LSM10 H2AC1 H2BC1 SLC17A3 H3C11 H4C13 C1QTNF8 CMAHP SCGN MIR3605 PHC2 ZNF362
ZSCAN20 OR2H2 SNORD32B CLCN7 UBE2I LOC100128531 ABCC6 TMEM204 C21orf58 PCNT LMF1 FBXL16 CIAO3 ANTKMT HAGHL METRN CCDC78 ZNF205-AS1 ZNF213 ZNF205 POM121L9P HLA-F-AS1 SGSM1 COL18A1-AS1 ADARB1
H1-3 RAB36 VCX2 ZNF200 OR1F2P OR1F1 SSTR5-AS1 SSTR5 ZNF263 TIGD7 ZNF75A LINC00921 ABCC1 OOEP DDX43 KHDC3L CGAS MTO1 HMGB4 MAPK8IP3 CRAMP1 HLA-J PRR25 GNG13 GRIN2A
WDR24 SUSD2 METTL26 MCRIP2 WFIKKN1 GGT5 S100B GRIK3 SLC19A1 GLYR1 YWHAH-AS1 CARHSP1 YWHAH H1-6 H4C3 HFE TRIM62 AK2 AZIN2 ABCG1 H3C6 HPCA TMEM54 DPPA5 MEFV
ZSCAN32 MTRNR2L4 ZNF174 OR2C1 IFT38 C16orf90 KHDC1 LOC339622 KHDC1L LOC729737 MIR4282 PPL CSMD2-AS1 MIR31HG TPSB2 TPSAB1 PTX4 GPLD1 ERVFRD-1 SMIM13 MIR491 RHBDL1 MIR30A JMJD8 STUB1
AP1B1P1 CRYBB2 RFPL2 RFPL3 RFPL3S RTCB MIR30C2 OGFRL1 H2BC4 H2AC6 GRIK1-AS2 FNDC5 RNF19B S100PBP SLX4 NLRC3 NAA60 ZNF597 MIR4764 HDGFL1 KIAA1671 APP H2BC8 H2AC8 TPSD1
NOL12 SH3BP1 GGA1 LGALS2 CDC42EP1 LGALS1 ELOVL2 MIR662 SRL WDR90 RHOT2 LINC00472 WDR4 SRRD HPS4 NHSL3 ASPHD2 TFIP11 LINC00240 TMEM14B MAK UBASH3A SLC5A4 OR2J2 LOC339666
DEPDC5 TMEM170B ADCY9 TIMP3 COL12A1 COX7A2 LOC100506804 FAM135A SDHAF4 YARS1 DECR2 LMBRD1 PISD CARD10 H4C4 H3C4 H2AC7 H4C5 H2BC7 H2BC6 BTN2A1 MFNG TELO2 PDXP CHTF18
MSLN CRYBA4 CRYBB1 NHLRC4 PIGQ CYTH4 IGLL5 SYNC MIR548J TMEM14C IFT27 LL22NC01-81G9.3 TSLIG1 RBBP4 CIMIP4 MPST TST CSF2RB NCF4 RBM24 FBXO7 KCNQ5-AS1 C22orf42 CDC50A PDGFA
FLJ44511 LOC100130357 NOMO2 FOXRED2 RAC2 SSTR3 PDE9A HTR1B IL2RB ZBTB8B RANBP9 NOL7 SIRT5 TBC1D7 EDN1 SCARNA27 EEF1E1 H1-4 EEF1E1-BLOC1S5 BLOC1S5 PIP5K1P1 HCG9 IFT140 RNF182 LOC442497
FOXL3-OT1 PRR35 TFAP2A TFAP2A-AS1 LINC00518 MIR5689 PAK1IP1 LINC00235
